ZBTB48 (Homo sapiens): relations recorded in curated interaction databases

ZBTB48 interacts with APEX1 (BioGRID) [PMID 28986522]; APOBEC3C (IntAct/BioGRID) [PMID 28514442, 33961781]; BMS1 (IntAct/BioGRID) [PMID 28514442, 33961781]; BRCA1 (IntAct/BioGRID) [PMID 29656893]; C11orf58 (IntAct/BioGRID) [PMID 21900206]; CCDC140 (BioGRID) [PMID 33961781]; CCDC6 (BioGRID) [PMID 26496610]; CDC23 (IntAct/BioGRID) [PMID 26496610]; CDK2AP2 (IntAct/BioGRID) [PMID 21900206]; CDKN1A (IntAct/BioGRID) [PMID 21900206]; CEBPZ (IntAct/BioGRID) [PMID 28514442, 33961781]; CENPB (IntAct/BioGRID) [PMID 28514442]; CEP70 (IntAct/BioGRID) [PMID 32296183]; CTCF (IntAct/BioGRID) [PMID 28514442]; DAP3 (IntAct/BioGRID) [PMID 28514442, 33961781]; DDX24 (IntAct/BioGRID) [PMID 28514442, 33961781]; DDX27 (BioGRID) [PMID 33961781]; DDX54 (IntAct/BioGRID) [PMID 28514442]; DGCR8 (IntAct/BioGRID) [PMID 28514442, 33961781]; DHX57 (IntAct/BioGRID) [PMID 28514442]; DKC1 (IntAct/BioGRID) [PMID 28514442]; DVL2 (IntAct/BioGRID) [PMID 21516116]; DVL3 (IntAct/BioGRID/HPRD) [PMID 16189514, 32296183]; E2F1 (BIND) [PMID 12808131]; EP300 (BioGRID) [PMID 24382891].
ZBTB48 interacts with ETAA1 (IntAct/BioGRID) [PMID 26496610]; EZH2 (BioGRID) [PMID 27634302]; FBXO11 (IntAct/BioGRID) [PMID 28514442, 33961781]; FBXO7 (IntAct/BioGRID) [PMID 26496610]; FTSJ3 (IntAct/BioGRID) [PMID 28514442, 33961781]; GNL2 (IntAct/BioGRID) [PMID 28514442]; GPATCH2L (IntAct/BioGRID) [PMID 25416956]; GTPBP4 (IntAct/BioGRID) [PMID 28514442]; GZF1 (IntAct/BioGRID) [PMID 28514442, 33961781]; H1-1 (IntAct/BioGRID) [PMID 28514442, 33961781]; H1-2 (IntAct/BioGRID) [PMID 28514442, 33961781]; H2AB2 (BioGRID) [PMID 33961781]; H2AB3 (BioGRID) [PMID 33961781]; HIRA (IntAct/BioGRID) [PMID 28514442, 33961781]; HNRNPH1 (BioGRID) [PMID 26760575]; HNRNPLL (BioGRID) [PMID 33961781]; ILK (IntAct/BioGRID) [PMID 21900206]; INO80E (BioGRID) [PMID 33961781]; KRTAP1-1 (IntAct/BioGRID) [PMID 32296183]; KRTAP10-5 (IntAct/BioGRID) [PMID 25416956]; KRTAP10-7 (IntAct/BioGRID) [PMID 32296183]; L3MBTL2 (IntAct/BioGRID) [PMID 32296183]; LLCFC1 (IntAct/BioGRID/HPRD) [PMID 16189514]; LMNA (IntAct) [PMID 32814053]; LRP2 (IntAct/BioGRID) [PMID 28514442].
ZBTB48 interacts with LTV1 (IntAct/BioGRID) [PMID 28514442, 33961781]; LYAR (BioGRID) [PMID 33961781]; MAGEB10 (BioGRID) [PMID 33961781]; MAK16 (IntAct/BioGRID) [PMID 28514442, 33961781]; MAP1LC3A (IntAct/BioGRID) [PMID 35044719]; MAX (BIND) [PMID 12808131]; MCC (IntAct/BioGRID) [PMID 32296183]; MRPS10 (IntAct/BioGRID) [PMID 28514442, 33961781]; MRPS11 (IntAct/BioGRID) [PMID 28514442, 33961781]; MRPS18B (BioGRID) [PMID 33961781]; MRPS18C (IntAct/BioGRID) [PMID 28514442, 33961781]; MRPS2 (IntAct/BioGRID) [PMID 28514442, 33961781]; MRPS24 (IntAct/BioGRID) [PMID 28514442, 33961781]; MRPS25 (BioGRID) [PMID 33961781]; MRPS26 (BioGRID) [PMID 33961781]; MRPS31 (IntAct/BioGRID) [PMID 28514442, 33961781]; MRPS33 (IntAct/BioGRID) [PMID 28514442, 33961781]; MRPS34 (IntAct/BioGRID) [PMID 28514442, 33961781]; MRPS35 (IntAct/BioGRID) [PMID 28514442, 33961781]; MRPS5 (IntAct/BioGRID) [PMID 28514442, 33961781]; MRPS7 (IntAct/BioGRID) [PMID 28514442, 33961781]; MRPS9 (IntAct/BioGRID) [PMID 28514442, 33961781]; NCBP2 (IntAct/BioGRID) [PMID 26496610]; NME7 (IntAct/BioGRID) [PMID 25416956, 32296183]; NOL6 (IntAct/BioGRID) [PMID 28514442, 33961781].
ZBTB48 interacts with NOTCH2 (BioGRID) [PMID 33961781]; NPM1 (BioGRID) [PMID 35271311]; NSA2 (IntAct/BioGRID) [PMID 28514442]; NSD1 (IntAct/BioGRID) [PMID 28514442, 33961781]; NUDT21 (IntAct/BioGRID) [PMID 21900206, 26496610]; OPTN (IntAct) [PMID 32814053]; PBRM1 (IntAct/BioGRID) [PMID 28514442]; PCM1 (BioGRID) [PMID 26496610]; PNRC2 (IntAct/BioGRID) [PMID 21900206]; PPAN (IntAct/BioGRID) [PMID 28514442]; PRKRA (BioGRID) [PMID 33961781]; PRNP (BioGRID) [PMID 36543142]; PTCD3 (IntAct/BioGRID) [PMID 28514442, 33961781]; RARA (BioGRID) [PMID 35271311]; RBM19 (IntAct/BioGRID) [PMID 28514442, 33961781]; RBM28 (IntAct/BioGRID) [PMID 28514442, 33961781]; RBM34 (IntAct/BioGRID) [PMID 28514442]; RET (IntAct/BioGRID) [PMID 26496610]; RGS2 (IntAct/BioGRID) [PMID 21900206]; RPF2 (IntAct/BioGRID) [PMID 28514442]; RPL17 (BioGRID) [PMID 33961781]; RPL23A (BioGRID) [PMID 33961781]; RPL26L1 (IntAct/BioGRID) [PMID 28514442, 33961781]; RPL3 (IntAct/BioGRID) [PMID 28514442, 33961781]; RPL32 (IntAct/BioGRID) [PMID 28514442, 33961781].
ZBTB48 interacts with RPL36AL (IntAct/BioGRID) [PMID 28514442, 33961781]; RPL5 (IntAct/BioGRID) [PMID 28514442]; RPLP0 (BioGRID) [PMID 33961781]; RPS15 (IntAct/BioGRID) [PMID 28514442, 33961781]; RPS3 (IntAct/BioGRID) [PMID 28514442]; RPS3A (IntAct/BioGRID) [PMID 28514442]; RPS9 (BioGRID) [PMID 33961781]; RRP7A (IntAct/BioGRID) [PMID 28514442]; SCAF1 (IntAct/BioGRID) [PMID 28514442, 33961781]; SDC2 (BioGRID) [PMID 33961781]; SDC4 (BioGRID) [PMID 33961781]; SPANXN2 (IntAct/BioGRID) [PMID 32296183]; SRBD1 (IntAct/BioGRID) [PMID 28514442, 33961781]; SRP14 (BioGRID) [PMID 33961781]; SRSF6 (BioGRID) [PMID 33961781]; SURF6 (BioGRID) [PMID 33961781]; TAF1 (BIND) [PMID 12808131]; TEX10 (IntAct/BioGRID) [PMID 28514442, 33961781]; THAP1 (IntAct/BioGRID) [PMID 32296183]; TNFRSF14 (IntAct/BioGRID) [PMID 21900206]; TP53BP1 (IntAct/BioGRID) [PMID 29656893]; TPD52 (IntAct/BioGRID) [PMID 28514442]; TRIM41 (IntAct/BioGRID) [PMID 21516116, 32296183]; TSPYL2 (IntAct/BioGRID) [PMID 32296183]; TSR1 (IntAct/BioGRID) [PMID 28514442].
ZBTB48 interacts with UPF2 (BioGRID) [PMID 15231747]; UTP23 (IntAct/BioGRID) [PMID 28514442, 33961781]; WDR5 (IntAct/BioGRID) [PMID 32296183]; YBX1 (BioGRID) [PMID 33961781]; ZBTB24 (IntAct/BioGRID) [PMID 28514442, 33961781]; ZBTB26 (IntAct/BioGRID) [PMID 32296183]; ZBTB47 (BioGRID) [PMID 33961781]; ZBTB6 (IntAct/BioGRID) [PMID 32296183]; ZBTB7A (BioGRID) [PMID 24382891]; ZBTB8A (IntAct/BioGRID) [PMID 16189514, 25416956, 32296183]; ZBTB8B (HPRD) [PMID 16189514]; ZBTB9 (IntAct/BioGRID) [PMID 32296183]; ZC3HAV1 (IntAct/BioGRID) [PMID 28514442, 33961781]; ZCRB1 (BioGRID) [PMID 33961781]; ZNF121 (IntAct/BioGRID) [PMID 28514442, 33961781]; ZNF317 (IntAct/BioGRID) [PMID 32296183]; ZNF408 (IntAct/BioGRID) [PMID 32296183]; ZNF771 (IntAct/BioGRID) [PMID 28514442, 33961781]; ZNF777 (IntAct/BioGRID) [PMID 28514442, 33961781]; ZNF837 (IntAct/BioGRID) [PMID 32296183]; ZSCAN25 (IntAct/BioGRID) [PMID 28514442].